Cynodon dactylon: curated Gene Ontology annotations
Source: UniProt-GOA
Evidence codes: IC inferred by curator; IDA direct assay; ISS sequence or structural similarity

FAD binding (molecular function, GO:0071949)
- Q5QJ60 (Berberine bridge enzyme-like Cyn d 4): enables, IDA PMID:22993084; enables, IDA PMID:11162583

oxidoreductase activity (molecular function, GO:0016491)
- Q5QJ60: enables, IC PMID:11162583; enables, IC PMID:22993084

plant-type cell wall loosening (biological process, GO:0009828)
- CYND1 (Major pollen allergen Cyn d 1): involved in, ISS
